negative regulation of establishment of blood-brain barrier
Drosophila melanogaster, Gene Ontology annotations

Any process that decreases the rate, frequency or extent of the establishment of the blood-brain barrier, a selectively permeable structural and functional barrier that exists between the capillaries and the brain.

Identifier: GO:0090212
Synonyms: negative regulation of establishment of BBB
Parent terms: is a negative regulation of cell development; is a regulation of establishment of blood-brain barrier
Regulates: negatively regulates establishment of blood-brain barrier
Aspect: biological process
Evidence codes: IMP mutant phenotype

Genes annotated directly (1):
- mask (multiple ankyrin repeats single KH domain): involved in, IMP PMID:28265104
